Organism: Aspergillus nidulans FGSC A4
Source: Gene Ontology annotations
Aspect: biological process
Evidence codes: IBA biological aspect of ancestor; IEA electronic annotation

Genes annotated directly (5):
- ANIA_00655 (protein sepM): involved in, IBA
- ANIA_02459 (protein sepK): involved in, IBA
- ANIA_02766 (1-phosphatidylinositol-4-phosphate 5-kinase): involved in, IEA
- ANIA_04314 (uncharacterized protein): involved in, IEA
- ANIA_05815 (aurora family serine/threonine-protein kinase): involved in, IEA

Further genes annotated to more specific terms (7):
- kin1 (protein kin1)
- ANIA_07206 (Ras family GTPase TEM1)
- bimG
- ANIA_09413 (protein byrA)
- ANIA_08751 (serine/threonine-protein kinase sidB)
- cdcA (phosphoprotein phosphatase CDC14)
- ANIA_06288 (protein mobA)

GO term: regulation of mitotic cytokinesis
Any process that modulates the frequency, rate or extent of mitotic cytokinesis.
Identifier: GO:1902412
Synonyms: regulation of cytokinesis after mitosis
Parent terms: is a regulation of cytokinesis
Regulates: regulates mitotic cytokinesis
Child terms with annotated genes: negative regulation of mitotic cytokinesis (2); regulation of mitotic cytokinetic process (6); positive regulation of mitotic cytokinesis (5)
